Organism: Homo sapiens
Source: Gene Ontology annotations
Aspect: biological process
Evidence codes: IEA electronic annotation; ISS sequence or structural similarity

Genes annotated directly (3):
- NUDT8 (nudix hydrolase 8): involved in, ISS
- NUDT7 (nudix hydrolase 7): involved in, ISS; IEA
- NUDT19 (nudix hydrolase 19): involved in, ISS; IEA

GO term: butyryl-CoA catabolic process
The chemical reactions a resulting in the resulting in the breakdown of butyryl-CoA.
Identifier: GO:0044580
Synonyms: butyryl-CoA catabolism
Parent terms: is a fatty-acyl-CoA catabolic process
